Set: 15475428-Table5
Species: Homo sapiens
Database: Harmonizome dataset GeneSigDB Published Gene Signatures
Study: PMID:15475428
Link: http://genesigdb.org/genesigdb/signaturedetail.jsp?signatureId=15475428-Table5
Set type: PubMedID
Association: gene-PubMedID associations by PubMedID of publication reporting gene signature
Measurement: association by data aggregation

Genes (16):
- SNW1 (SNW domain containing 1)
- PAXBP1 (PAX3 and PAX7 binding protein 1)
- DDB2 (damage specific DNA binding protein 2)
- MTF1 (metal regulatory transcription factor 1)
- SNRPD1 (small nuclear ribonucleoprotein D1 polypeptide)
- ANP32A (acidic nuclear phosphoprotein 32 family member A)
- CLCC1 (chloride channel CLIC like 1)
- PSAP (prosaposin)
- AKT1 (AKT serine/threonine kinase 1)
- EPN2 (epsin 2)
- CNOT8 (CCR4-NOT transcription complex subunit 8)
- NDUFV2 (NADH:ubiquinone oxidoreductase core subunit V2)
- CDKN1A (cyclin dependent kinase inhibitor 1A)
- DNAJB2 (DnaJ heat shock protein family (Hsp40) member B2)
- UBAP2 (ubiquitin associated protein 2)
- SREBF2 (sterol regulatory element binding transcription factor 2)
